Organism: Drosophila melanogaster
Source: FlyEnrichr library GO Biological Process GeneRIF Predicted zscore
Set type: genes predicted for the term from their co-expression with genes already linked to it

Genes (76):
ALiX, alpha-Spec, Ask1, ATP8B, Bruce, Chc, cher, cora, Csk, cv-2, Cyfip, Dark, Dg, Dhc64C, dia, Dredd, Ets21C, fra, gammaCOP, Graf, Hem, Ide, IP3K2, Ire1, Itpr,
Kdm2, klar, kst, kug, kuz, l(2)gd1, LanB1, LanB2, Map205, mbc, mew, mib1, Mmp1, mop, mthl10, Myo31DF, mys, Nrx-IV, p130CAS, pain, Pak3, Patronin, Pcf11, PGRP-LF, pigs,
puc, Rac2, Rel, rhea, Rho1, RhoGEF2, Rme-8, Rok, sd, shn, Slik, Socs36E, SREBP, Stat92E, Sur, tefu, Ten-m, Tep4, TM9SF2, Tollo, trio, tud, Uggt, unc-45, unc-5,
zip

Gene set: phagocytosis, engulfment (GO:0006911)
